EBF2 (EBF transcription factor 2)
Homo sapiens, ChEA3 tissue library, all tissues

Content: genes co-expressed with the factor in samples of this tissue

Co-expressed genes (300):
RGMB, ZNF114, EBF1, NHLH2, LAGE3P1, RP4-775C13.1, PCDHGB6, FNDC5, DKKL1, ST18, RP11-478C6.5, ENOX2, NHLH1, CNGB1, ZNF602P, TAGLN3, VAX2, EBF3, OTP, RP11-1217F2.1, INA, ZNF725P, SRGAP3, ZNF501, MEOX2,
TUBA1A, RPL35AP33, KIRREL2, GNG3, THSD7A, KLHL1, TMEM163, MAP1B, CNTN2, XKR4, RND3, RHBDL3, FIMP1, NCAM1, RP11-546B8.6, PHF21B, CACNB4, P2RX3, RBM17P1, RP11-397P13.6, MYT1, ST8SIA2, AC073464.11, NKAIN4, HOXD10,
MAP6, BASP1, CRMP1, TUBB3, DCLK1, MYO16, NKAIN1, PXDNL, TUBB2B, SLC17A6, GREM2, ELAVL4, MAP2, RUFY3, ZEB1, FZD3, SCHIP1, PBX3, AC007559.1, CICP22, NAV1, PCDHGB4, TMEFF1, CACNA2D1, DPYSL4,
TAC3, ROBO1, RUNX1T1, KLHL35, POU4F1, INSM1, AC008522.1, TMPRSS11CP, PTPRG, WDR47, TMTC2, CTD-3105H18.4, PABPC1P8, DENND2A, KALRN, ZIC1, NREP, ASIC1, GRIA1, GMFB, SLIT1, PEG10, KIF1B, CRABP1, DCLK2,
KLC1, RCN2, ZC2HC1A, FRMD4A, DPYSL5, DCC, PTN, AC105052.1, AC092106.1, PNMA1, BARHL2, SCRT2, ARVCF, ESPNP, UGT2A1, HACE1, GPM6A, TTC9B, COL1A2, OPRM1, ACTL6B, ELAVL3, CRYBG3, TCAF1, PNISR,
MGAT4C, FNBP1L, KIF5C, DPYSL3, TMEM169, UNCX, POU4F2, ATCAY, MEX3A, GSTA4, EPHA8, SOSTDC1, TCEAL5, AUTS2, PCDHB2, DISP3, CDKN1C, SCN4B, SNCAIP, AL353898.1, ITSN1, COL5A2, MTND4LP1, AKR1B15, ZNF618,
AL596220.1, TRIM77, TMEM200B, PCDHB10, DHH, AKAP9, SIX1, SYT11, KLHDC8A, DSPP, RP3-403A15.5, TUBB8P8, STMN2, MAP4K4, GPC2, AFAP1, CDON, RPL34P34, KHDRBS2, TTC3, DRAXIN, GAP43, DKK2, NICOL1, NOVA1,
ENC1, AC093166.1, SFT2D3, UPRT, TBC1D8B, PROS2P, PTPRS, CBLB, THBS3, AC009336.19, B3GALNT1, DACH1, TCEAL4, GFRA1, ROBO3, GRIN2D, DRD2, ZNF556, GNG2, CAMKV, FGF23, STMN4, BTBD17, KLF7, RBM43P1,
NACAD, GDAP1, RP11-483G21.3, TCP10L, NRN1, CTD-2522E6.4, MLLT11, SCRT1, KHDRBS3, KIN, CCER2, AC004953.1, RPS15P9, SORBS1, UBE2E3, KCNIP4, IL17RD, BICD1, AC016700.6, PCDHA11, RP11-162G10.1, FZD1, SETP2, SRRM4, TMEM178A,
SPINK9, APBA1, SEMA5B, CRB1, AGPAT4, EPB41L4A, APC2, RPAIN, ANKS1B, PLXNA2, ARMCX3, AFDN, DDAH2, MYEF2, PAK3, MEOX1, MAPK8, WSB1, SBK1, PNMA5, DYNC1I2, H3-3A, ZNF215, JPT1, AKAP6,
RP11-283C24.2, PIK3R3, TMEM35A, PCBP4, KPNA7, SUDS3P1, UCHL1, U47924.6, TUBB8P7, CTD-2587H24.1, AMPH, RBFOX2, ANK2, LHX5, TNIK, POU3F3, SMARCC2, SHROOM2, MAGED4B, DCHS1, HTR5BP, TCF12, MSANTD3-TMEFF1, NRCAM, C9orf85,
MN1, NDFIP1, IGFBPL1, NGRN, TMEM178B, TRIB2, TENM4, EPHA5, RP11-325E14.5, IGFBP2, LRRN3, CMKLR2, SERF1B, NLRP9, ZNF20, DDX3P1, RP11-335G20.7, BEX1, GDF9, ZNF840P, HOXD9, DLL3, MAGI3, SRP68P3, HS3ST5
